Organism: Homo sapiens
Source: Harmonizome dataset CTD Gene-Disease Associations
Set type: disease
Association: gene-disease associations by manual literature curation
Measurement: association by literature curation

Genes (31):
- IFNG (interferon gamma)
- VCAM1 (vascular cell adhesion molecule 1)
- IL2 (interleukin 2)
- TP53 (tumor protein p53)
- C3 (complement C3)
- BCL2 (BCL2 apoptosis regulator)
- ICAM1 (intercellular adhesion molecule 1)
- CASP8 (caspase 8)
- IL6 (interleukin 6)
- TGFB1 (transforming growth factor beta 1)
- GSK3B (glycogen synthase kinase 3 beta)
- CYP3A4 (cytochrome P450 family 3 subfamily A member 4)
- CXCL8 (C-X-C motif chemokine ligand 8)
- RELA (RELA proto-oncogene, NF-kB subunit)
- SERPINE1 (serpin family E member 1)
- FAS (Fas cell surface death receptor)
- TNF (tumor necrosis factor)
- TNFSF11 (TNF superfamily member 11)
- MPO (myeloperoxidase)
- NOS2 (nitric oxide synthase 2)
- BAX (BCL2 associated X, apoptosis regulator)
- KIFAP3 (kinesin associated protein 3)
- NOS3 (nitric oxide synthase 3)
- GTPBP4 (GTP binding protein 4)
- IL4 (interleukin 4)
- ACE2 (angiotensin converting enzyme 2)
- MYC (MYC proto-oncogene, bHLH transcription factor)
- IL1B (interleukin 1 beta)
- ABCB1 (ATP binding cassette subfamily B member 1)
- NPR1 (natriuretic peptide receptor 1)
- CLDN7 (claudin 7)

Gene set: Stomatitis, Aphthous
Link: http://ctdbase.org/detail.go?type=disease&acc=MESH:D013281
